Organism: Homo sapiens
Source: Harmonizome dataset ENCODE Transcription Factor Binding Site Profiles (part 2 of 2)
Set type: transcription factor binding site profile
Association: gene-transcription factor binding site profile associations by binding of transcription factor near transcription start site of gene in cell line
Measurement: transcription factor DNA-binding by ChIP-seq

Genes, continued:
MRPL40, MRPL41, MRPL42, MRPL43, MRPL44, MRPL46, MRPL47, MRPL48, MRPL49, MRPL51, MRPL53, MRPL57, MRPL58, MRPS10, MRPS11, MRPS16, MRPS18C, MRPS2, MRPS23, MRPS25, MRPS27, MRPS28, MRPS35, MRPS7, MRRF,
MRS2, MRTO4, MS4A7, MSH3, MSI2, MST1P2, MSX2, MTA2, MTERF1, MTERF3, MTERF4, MTF2, MTFR1, MTFR1L, MTFR2, MTG2, MTHFD1L, MTHFD2, MTHFR, MTHFS, MTIF2, MTIF3, MTMR14, MTMR4, MTNAP1,
MTPAP, MTR, MTREX, MTRF1L, MTRFR, MTRR, MTX3, MUC20, MUS81, MUTYH, MXD1, MXD3, MXD4, MYB, MYBBP1A, MYBL1, MYC, MYCBP, MYH7B, MYH9, MYL12A, MYL12B, MYL6, MYLIP, MYLK-AS1,
MYNN, MYO19, MYO1E, MYO9A, MYO9B, MYOF, MZT2A, N4BP2, N4BP3, NAA16, NAA35, NAA38, NAA40, NAB2, NABP1, NACA, NACA4P, NACC1, NADK2, NAF1, NAGK, NAMPT, NANP, NAP1L1, NAP1L4,
NAPA, NARF, NARS1, NARS2, NASP, NAT9, NBN, NBPF1, NBR2, NCAPD2, NCAPD3, NCAPG, NCAPG2, NCAPH, NCBP1, NCBP2, NCBP3, NCEH1, NCLN, NCOA4, NCOR1, NCOR2, NCSTN, NDC1, NDC80,
NDRG1, NDUFA1, NDUFA13, NDUFA2, NDUFAB1, NDUFAF1, NDUFAF3, NDUFAF4, NDUFAF5, NDUFAF6, NDUFAF7, NDUFB5, NDUFB9, NDUFC2, NDUFC2-KCTD14, NDUFS1, NDUFS6, NDUFV3, NEAT1, NECAP1, NECAP2, NEIL3, NEK10, NEK11, NEK2,
NEK8, NELFCD, NEMP1, NET1, NEU1, NEURL2, NEUROD4, NFAT5, NFATC4, NFE2L1, NFE2L2, NFKB1, NFKB2, NFKBIA, NFKBID, NFX1, NFYC, NGRN, NHERF1, NHLRC3, NHP2, NICOL1, NIF3L1, NIFK, NINJ1,
NIP7, NIPAL1, NIPAL3, NIPBL, NIPSNAP3A, NKIRAS1, NKIRAS2, NLE1, NMBR, NMD3, NME1, NME1-NME2, NME2, NME7, NMNAT1, NMRAL1, NMRK1, NMT1, NOA1, NOC3L, NOC4L, NOCT, NOD1, NOL10, NOL11,
NOL6, NOL7, NOL8, NOLC1, NOM1, NOP14, NOP16, NOP2, NOP56, NOP58, NOP9, NOPCHAP1, NPAS4, NPC1, NPC2, NPDC1, NPHP4, NPM1, NPY1R, NQO1, NR1D1, NR1D2, NR2C2AP, NR2F2, NR4A2,
NRAS, NRBP1, NRCAM, NRDC, NRIP1, NRP1, NSA2, NSDHL, NSMCE2, NSMCE4A, NSUN2, NSUN3, NSUN6, NT5DC3, NTAN1, NTAQ1, NTMT1, NUBPL, NUCKS1, NUCLEOLIN, NUDCD1, NUDCD2, NUDCD3, NUDT1, NUDT15,
NUDT16, NUDT2, NUDT22, NUDT5, NUDT6, NUF2, NUMA1, NUP107, NUP133, NUP160, NUP35, NUP37, NUP42, NUP54, NUP58, NUP88, NUSAP1, NUTF2, NVL, NXF1, NXNL2, NXT1, OAS3, OCLN, ODAD1,
ODF2, ODR4, OGA, OGFOD2, OGG1, OGT, OIP5, OLA1, OLFM1, OLMALINC, OPA1, ORAI3, ORC1, ORC2, ORC3, ORC4, ORC6, ORMDL1, OS9, OSCP1, OSER1, OSGEP, OSGEPL1, OSGIN1, OSGIN2,
OSR2, OST4, OSTF1, OTUD3, OTUD6B, OTUD7B, OTULIN, OVOL1, OVOL2, OXA1L, OXLD1, OXNAD1, P2RY2, P4HB, PA2G4, PA2G4P4, PAAF1, PABIR2, PABPC1, PABPC1L, PABPC4, PACRGL, PAGR1, PAICS, PAK1IP1,
PAK4, PALB2, PALS1, PAN2, PAN3, PAN3-AS1, PANK3, PAPOLA, PAQR4, PARD6A, PARD6B, PARK7, PARP16, PARP2, PARP3, PARP4, PARPBP, PART1, PASK, PATJ, PAWR, PAXBP1, PAXBP1-AS1, PAXX, PBK,
PBLD, PBRM1, PC, PCBP2, PCCB, PCF11, PCGF2, PCIF1, PCK2, PCLO, PCM1, PCMT1, PCNA-AS1, PCNP, PCNT, PCNX3, PCOTH, PCYT1A, PDAP1, PDCD10, PDCD11, PDCD2L, PDCD4, PDCD6, PDCD6IP,
PDE12, PDE4D, PDE8A, PDGFB, PDIA4, PDIA5, PDIK1L, PDK1, PDS5A, PDSS1, PDSS2, PDXK, PDZD11, PDZK1, PEBP1, PELP1, PER2, PERP, PET117, PEX1, PEX11A, PEX12, PEX16, PEX19, PEX2,
PEX26, PEX3, PEX39, PFAS, PFKL, PFKP, PFN1, PGAM5, PGBD4, PGD, PGP, PHACTR4, PHB1, PHB2, PHC3, PHF14, PHF2, PHF21A, PHIP, PHKA2, PHLDA1, PHLDA3, PHOSPHO2, PHOSPHO2-KLHL23, PHPT1,
PHTF2, PI4KB, PIAS1, PIAS3, PIBF1, PIERCE1, PIEZO1, PIF1, PIGA, PIGK, PIGL, PIGO, PIGS, PIGT, PIGU, PIGW, PIK3C2G, PIK3R1, PIK3R3, PIKFYVE, PIMREG, PINX1, PIP4K2C, PIP5K1A, PISD,
PITPNC1, PKM, PKMYT1, PKP2, PKP4, PLA2G4B, PLA2G4C, PLAG1, PLAGL2, PLBD2, PLEC, PLEKHB2, PLEKHF2, PLEKHH3, PLEKHJ1, PLEKHM3, PLGRKT, PLK1, PLK2, PLK3, PLK4, PLOD2, PLOD3, PLS1, PLSCR1,
PLXDC2, PMAIP1, PMEL, PMEPA1, PMM2, PMPCA, PMPCB, PMS1, PMS2, PMS2P4, PNKP, PNMA1, PNN, PNO1, PNPLA7, PNPO, PNRC1, PNRC2, POC1B, POC1B-GALNT4, POC5, POFUT1, POFUT4, POLA2, POLD1,
POLD2, POLD3, POLDIP3, POLE, POLE3, POLE4, POLG, POLG2, POLH, POLK, POLL, POLQ, POLR1B, POLR1D, POLR1G, POLR2A, POLR2B, POLR2D, POLR2K, POLR2M, POLR3B, POLR3C, POLR3E, POLR3F, POLR3G,
POMT2, POP4, POP7, POR, PPA1, PPAN, PPAN-P2RY11, PPARGC1B, PPAT, PPCS, PPDPF, PPFIA1, PPFIA3, PPHLN1, PPIA, PPIB, PPIC, PPIG, PPIH, PPIL1, PPIL2, PPIL3, PPIL4, PPL, PPM1B,
PPM1G, PPM1H, PPM1L, PPME1, PPP1CB, PPP1R12A, PPP1R13L, PPP1R14B, PPP1R15A, PPP1R15B, PPP1R21, PPP1R26, PPP1R35, PPP1R3D, PPP1R7, PPP1R8, PPP1R9B, PPP2R3C, PPP2R5E, PPP3CA, PPP3CA-DT, PPP4C, PPP4R3A, PPP4R3B, PPP5C,
PPP6C, PPP6R1, PPP6R3, PPRC1, PPWD1, PRADC1, PRAF2, PRC1, PRCC, PRCP, PRDX1, PRDX2, PRDX5, PRELID1, PRH1-PRR4, PRIM1, PRIM2, PRKAA1, PRKAB1, PRKAB2, PRKAG1, PRKAR1B, PRKCE, PRKDC, PRKRIP1,
PRMT2, PRMT3, PRMT6, PRMT7, PRORP, PROSER1, PRPF18, PRPF19, PRPF3, PRPF31, PRPF38A, PRPF38B, PRPF40A, PRPSAP1, PRR11, PRR12, PRR13, PRR14L, PRR15, PRR15L, PRRT2, PRSS22, PRSS41, PRUNE1, PRUNE2,
PRXL2A, PSEN1, PSENEN, PSMA3, PSMA3-AS1, PSMA5, PSMA6, PSMB1, PSMB10, PSMB3, PSMB4, PSMC2, PSMC3, PSMC3IP, PSMC6, PSMD10, PSMD12, PSMD13, PSMD14, PSMD2, PSMD4, PSMD5, PSMD7, PSMD8, PSMD9,
PSME3, PSMG1, PSRC1, PTCD2, PTDSS1, PTEN, PTGES2, PTGES3, PTGR2, PTK2, PTK2B, PTP4A1, PTPN1, PTPN11, PTPRE, PTPRH, PTPRK, PTRH1, PTRH2, PTRHD1, PTTG1IP, PUF60, PUM3, PUS1, PWP1,
PWP2, PWWP2A, PWWP2B, PXMP2, PYCR2, PYCR3, PYGO2, QPCTL, QRSL1, QTRT1, QTRT2, R3HDM1, RAB10, RAB11A, RAB14, RAB17, RAB1A, RAB24, RAB2A, RAB33B, RAB34, RAB3C, RAB5A, RABEP2, RABEPK,
RABGAP1, RABGAP1L, RABGEF1, RABGGTB, RACGAP1, RACK1, RAD1, RAD17, RAD23A, RAD23B, RAD51, RAD51AP1, RAD51B, RAD54B, RAD54L, RAD9A, RAD9B, RAF1, RALA, RALY, RANBP10, RANBP2, RANGAP1, RAP2B, RAPGEF6,
RARG, RARS1, RARS2, RASA1, RASAL2, RASEF, RB1, RB1CC1, RBBP4, RBBP5, RBBP6, RBBP8NL, RBL2, RBM12, RBM14, RBM14-RBM4, RBM15, RBM18, RBM19, RBM22, RBM25, RBM27, RBM28, RBM33, RBM39,
RBM4, RBM47, RBM48, RBM4B, RBM6, RBMX, RBPJ, RBX1, RC3H2, RCC1, RCC2, RCCD1, RCE1, RCHY1, RCL1, RDH11, RECQL, RECQL5, REL, RER1, RERG, RETREG2, REV3L, REXO4, RFC3,
RFC5, RFESD, RFK, RFWD3, RFX3, RFX5, RGL1, RGL2, RGS16, RGS5, RHBDD1, RHBDD3, RHBDF1, RHEB, RHEBL1, RHOB, RHOBTB3, RHOD, RIBC1, RIC8A, RILP, RIMOC1, RINT1, RIOK1, RIOK2,
RIOK3, RIOX1, RIPK2, RITA1, RLIG1, RMDN1, RMI1, RMI2, RMND1, RMND5B, RMP64, RMRP, RNASEH1, RND3, RNF113A, RNF114, RNF115, RNF121, RNF13, RNF138, RNF141, RNF151, RNF166, RNF167, RNF168,
RNF181, RNF19A, RNF223, RNF224, RNF25, RNF34, RNF38, RNF40, RNF43, RNF44, RNF7, RNMT, RNPS1, RNU11, RNU12, RNU4ATAC, RO60, ROPN1B, ROPN1L, RPAIN, RPAP2, RPE, RPF1, RPF2, RPGR,
RPIA, RPL10, RPL10A, RPL11, RPL12, RPL13, RPL13A, RPL13AP5, RPL14, RPL15, RPL18, RPL18A, RPL21, RPL21P28, RPL22, RPL22L1, RPL23, RPL23A, RPL24, RPL26, RPL27, RPL27A, RPL28, RPL29, RPL3,
RPL30, RPL31, RPL32, RPL34, RPL35, RPL35A, RPL36A, RPL36A-HNRNPH2, RPL36AL, RPL37, RPL4, RPL41, RPL5, RPL6, RPL7A, RPL8, RPL9, RPLP0, RPLP1, RPN1, RPN2, RPP38, RPP38-DT, RPPH1, RPRD1B,
RPRD2, RPS10, RPS10-NUDT3, RPS11, RPS12, RPS13, RPS14, RPS15, RPS15A, RPS16, RPS19, RPS2, RPS20, RPS23, RPS24, RPS25, RPS26, RPS27, RPS27A, RPS27L, RPS3, RPS3A, RPS4X, RPS5, RPS6,
RPS7, RPS8, RPSA, RPTOR, RPUSD4, RRAGC, RRM2, RRM2B, RRP1, RRP12, RRP15, RRP8, RRP9, RRS1, RSBN1, RSF1, RSL1D1, RSPH1, RSPH3, RSRC1, RSRC2, RSU1, RTKN2, RTN4IP1, RUFY1,
RUFY2, RUNDC1, RUNDC3B, RUSC1-AS1, RUSF1, RUVBL1, RWDD1, RXYLT1, S100A1, S100A10, S100A11, S100A13, S100PBP, SAAL1, SACK1A, SACK1B, SACK1D, SAE1, SAFB, SAFB2, SAMD15, SAMD4A, SAMD8, SAP130, SAP30,
SAP30BP, SAR1A, SAR1B, SARS1, SART1, SART3, SASH1, SASS6, SAXO2, SAXO6, SCAF11, SCAI, SCAMP1, SCAMP3, SCAND1, SCARNA13, SCARNA16, SCARNA2, SCD, SCFD1, SCFD2, SCLT1, SCMH1, SCNM1, SCO1,
SCO2, SCRIB, SCRN3, SCRT1, SDAD1, SDC4, SDCCAG8, SDF2, SDHAF1, SDHAF2, SDHAP3, SDR39U1, SEC11A, SEC13, SEC14L1, SEC22B, SEC23A, SEC23B, SEC24A, SEC24C, SEC31A, SEC62, SECISBP2, SECISBP2L, SELENOH,
SELENOK, SELENOS, SELENOT, SEM1, SEMA3B, SEMA3C, SEMA4B, SEMA4C, SEMA6A, SENP3, SENP3-EIF4A1, SENP7, SEPHS2, SEPSECS, SEPTIN7, SEPTIN9, SERBP1, SERINC3, SERINC5, SERP1, SERPINA3, SERPINH1, SERPINI1, SERTAD3, SESN1,
SESN2, SETD1B, SETD3, SETD4, SETD5, SETD6, SETD9, SETX, SEZ6L2, SF1, SF3A1, SF3A2, SF3A3, SF3B1, SF3B2, SF3B3, SF3B4, SF3B6, SFI1, SFPQ, SFT2D1, SFT2D3, SFXN2, SGF29, SGK3,
SGMS1, SGMS2, SGO1, SGO2, SGPL1, SGSM2, SH2B1, SH2B2, SH3BGR, SH3BGRL3, SH3BP2, SH3GLB2, SHARPIN, SHB, SHC1, SHCBP1, SHLD2, SHPK, SHQ1, SIAH2, SIPA1L3, SIRAL1, SIRT1, SIRT3, SIVA1,
SIX2, SIX4, SIX5, SKA1, SKA2, SKA3, SKIC8, SKP1, SLBP, SLC11A2, SLC12A2, SLC12A9, SLC15A4, SLC16A6, SLC17A5, SLC19A2, SLC1A5, SLC20A1, SLC22A4, SLC22A5, SLC25A11, SLC25A13, SLC25A14, SLC25A16, SLC25A19,
SLC25A24, SLC25A25, SLC25A28, SLC25A3, SLC25A30, SLC25A32, SLC25A36, SLC25A38, SLC25A40, SLC25A51, SLC27A3, SLC29A2, SLC29A3, SLC2A1, SLC2A4, SLC2A4RG, SLC30A6, SLC30A7, SLC33A1, SLC33A2, SLC35A1, SLC35A4, SLC35A5, SLC35E3, SLC35F5,
SLC35H1, SLC37A3, SLC38A1, SLC38A12, SLC38A2, SLC39A1, SLC39A10, SLC39A13, SLC39A3, SLC39A6, SLC39A9, SLC3A2, SLC43A2, SLC44A1, SLC45A4, SLC49A4, SLC50A1, SLC5A6, SLC60A2, SLC61A1, SLC66A3, SLC7A11, SLC7A2, SLC7A6OS, SLC9A1,
SLC9A5, SLC9A8, SLF1, SLF2, SLIRP, SLU7, SLX4IP, SLX9, SMAD6, SMAGP, SMARCA1, SMARCA2, SMARCD2, SMC1A, SMC2, SMC3, SMC4, SMC5, SMC6, SMCR8, SMDT1, SMG5, SMG7, SMG7-AS1, SMG9,
SMIM13, SMIM14, SMIM5, SMURF2, SMYD5, SNAP25, SNAP47, SNAPC3, SNAPC4, SNAPC5, SNAPIN, SNHG1, SNHG10, SNHG11, SNHG12, SNHG20, SNHG29, SNHG3, SNHG32, SNHG4, SNHG5, SNHG6, SNHG7, SNHG9, SNIP1,
SNORA11B, SNORA13, SNORA14B, SNORA16A, SNORA17A, SNORA17B, SNORA21, SNORA3A, SNORA44, SNORA48, SNORA50C, SNORA57, SNORA6, SNORA61, SNORA64, SNORA71D, SNORA71E, SNORA78, SNORA7A, SNORA84, SNORD101, SNORD104, SNORD105, SNORD110, SNORD12,
SNORD12B, SNORD12C, SNORD15A, SNORD18A, SNORD19, SNORD2, SNORD24, SNORD25, SNORD26, SNORD27, SNORD28, SNORD29, SNORD35B, SNORD36A, SNORD36B, SNORD42B, SNORD43, SNORD45A, SNORD45B, SNORD45C, SNORD46, SNORD48, SNORD49A, SNORD49B, SNORD50A,
SNORD50B, SNORD54, SNORD55, SNORD60, SNORD61, SNORD68, SNORD74, SNORD75, SNORD76, SNORD77, SNORD95, SNRNP200, SNRNP40, SNRNP48, SNRNP70, SNRPA, SNRPA1, SNRPB2, SNRPD1, SNRPD2, SNRPE, SNRPF, SNRPG, SNX11, SNX13,
SNX17, SNX29, SNX4, SNX5, SOCS2, SOCS3, SOCS4, SON, SOS1, SOX12, SOX4, SP2, SP3, SP4, SPAG7, SPAG9, SPAST, SPATA17, SPATA18, SPATA33, SPATA4, SPATA7, SPC24, SPC25, SPCS1,
SPCS2, SPDL1, SPEF1, SPEF2, SPG7, SPHK2, SPICE1, SPINT2, SPNS1, SPOUT1, SPPL2A, SPRED2, SPRTN, SPRYD3, SPRYD4, SPSB2, SPTLC2, SPTSSB, SPTY2D1, SQLE, SRA1, SRBD1, SRCAP, SRD5A1, SREBF1,
SREK1, SRFBP1, SRI, SRP19, SRP54, SRP72, SRRM3, SRSF2, SRSF3, SRSF4, SS18, SSBP1, SSBP2, SSH3, SSNA1, SSR3, SSR4P1, SSU72, ST20, ST20-AS1, ST20-MTHFS, ST3GAL1, STAG1, STAG3L4, STAM2,
STAMBP, STARD7, STAT1, STAT2, STAT3, STC2, STIL, STK10, STK11IP, STK26, STK36, STK4, STK40, STMN1, STMN3, STOML1, STPG1, STPG2, STRADA, STT3B, STX10, STX16, STX16-NPEPL1, STX6, STX8,
STXBP4, STXBP5L, STYXL1, SUCLG1, SUDS3, SUGP1, SUGP2, SUGT1, SUGT1P3, SULF2, SUMF1, SUMO2, SUPT16H, SUPT4H1, SUPT5H, SUPT6H, SUPV3L1, SURF1, SURF2, SURF6, SUV39H1, SUV39H2, SVIL, SVOP, SWI5,
SYCE2, SYDE2, SYNCRIP, SYNJ1, SYT10, SYT11, SYT5, SYTL2, SYTL5, SYVN1, SZRD1, TACC3, TACSTD2, TADA1, TADA2B, TAF11, TAF12, TAF13, TAF1A, TAF1B, TAF1D, TAF3, TAF4B, TAF5, TAF5L,
TAF6, TAF7, TAF9, TAOK3, TAPBPL, TARDBP, TARS1, TARS2, TARS3, TASP1, TATDN1, TAX1BP1, TAX1BP3, TBC1D15, TBC1D2, TBC1D22A, TBC1D30, TBC1D31, TBC1D5, TBC1D9, TBCC, TBCCD1, TBCD, TBK1, TBL1X,
TBL3, TBP, TBPL1, TCEA1, TCEAL1, TCF25, TCHP, TCP1, TCP11L2, TCTN1, TDG, TDP1, TDRKH, TEAD1, TECPR1, TEDC1, TEDC2, TEF, TEN1, TEN1-CDK3, TENT2, TENT5A, TENT5C, TEP1, TERC,
TERF1, TERF2, TERF2IP, TEX2, TFAP2C, TFAP4, TFB2M, TFF1, TFIP11, TFPT, TFRC, TGFA, TGFB3, TGOLN2, TGS1, THADA, THAP10, THAP2, THAP5, THAP6, THAP7, THAP7-AS1, THAP8, THBS1, THEM4,
THEM6, THOC5, THOC6, THUMPD3, TIAL1, TICRR, TIGD5, TIMELESS, TIMM10, TIMM8A, TIMM9, TIMMDC1, TINF2, TIPARP, TIPARP-AS1, TJP1, TK1, TKFC, TLCD1, TLE1, TLE3, TLNRD1, TLR2, TM2D3, TM7SF2,
TM9SF1, TMA16, TMBIM4, TMC4, TMCO1, TMED10, TMED2, TMED5, TMED8, TMED9, TMEM105, TMEM11, TMEM116, TMEM120A, TMEM120B, TMEM126A, TMEM126B, TMEM127, TMEM129, TMEM138, TMEM147, TMEM150A, TMEM165, TMEM167A, TMEM167B,
TMEM168, TMEM175, TMEM179B, TMEM18, TMEM181, TMEM183A, TMEM183BP, TMEM184A, TMEM184C, TMEM185B, TMEM186, TMEM192, TMEM198B, TMEM205, TMEM222, TMEM229A, TMEM230, TMEM231, TMEM234, TMEM238, TMEM243, TMEM245, TMEM258, TMEM267, TMEM268,
TMEM39A, TMEM39B, TMEM43, TMEM50A, TMEM60, TMEM63A, TMEM64, TMEM67, TMEM68, TMEM69, TMEM70, TMEM79, TMEM87B, TMEM97, TMEM9B, TMPO, TMPRSS11F, TMPRSS13, TMSB4X, TMTC2, TMTC3, TMUB2, TMX2, TMX2-CTNND1, TNFAIP1,
TNFRSF10A, TNFRSF10A-DT, TNFRSF12A, TNFRSF21, TNPO1, TNPO3, TNRC18, TOB1, TOB2, TOE1, TOMM20, TOMM34, TOMM40, TOMM70, TOP1, TOP2A, TOP3A, TOP3B, TOPBP1, TOR1A, TOR1AIP1, TP53, TP53BP2, TP53TG1, TPBG,
TPCN1, TPD52L1, TPD52L2, TPI1P2, TPR, TPRKB, TPT1, TPX2, TRA2A, TRA2B, TRADD, TRAF3IP2, TRAF3IP2-AS1, TRAF4, TRAF5, TRAF6, TRAF7, TRAFD1, TRAIP, TRAPPC12, TRAPPC14, TRAPPC4, TRAPPC6A, TRAPPC6B, TRAPPC9,
TRIB1, TRIM25, TRIM33, TRIM35, TRIM4, TRIM41, TRIM45, TRIM52, TRIM56, TRIM67, TRIM8, TRIP11, TRIP12, TRIP13, TRIP4, TRIQK, TRIR, TRMO, TRMT1, TRMT10C, TRMT112, TRMT13, TRMT44, TRMT6, TRMT61A,
TRMT61B, TRNAU1AP, TRNT1, TROAP, TRPM7, TRPS1, TRPT1, TRUB2, TSC1, TSC22D2, TSEN2, TSEN54, TSFM, TSG101, TSLIG1, TSLIG2, TSLIG3B, TSN, TSNAXIP1, TSPAN31, TSPYL1, TSR1, TSSK6, TSTD1, TSTD2,
TTC13, TTC16, TTC19, TTC21B, TTC23, TTC27, TTC32, TTC4, TTC41P, TTC8, TTC9C, TTF1, TTF2, TTI1, TTI2, TTK, TTLL4, TTLL5, TUBA1A, TUBA1B, TUBA1C, TUBB3, TUBB4B, TUBGCP5, TUBGCP6,
TUFM, TUFT1, TUT7, TWNK, TXLNG, TXNDC11, TXNDC16, TXNDC17, TXNDC9, TXNIP, TXNL4B, TYMS, TYMSOS, TYSND1, TYW2, TYW5, U2AF1L4, U2SURP, UACA, UBA52, UBA6, UBALD2, UBAP2, UBAP2L, UBB,
UBC, UBE2A, UBE2B, UBE2C, UBE2F, UBE2F-SCLY, UBE2N, UBE2Q2, UBE2T, UBE3D, UBE4A, UBFD1, UBIAD1, UBL3, UBL5, UBL7, UBN1, UBN2, UBQLN1, UBR1, UBR2, UBR3, UBR5, UBR7, UBTD1,
UBXN4, UCHL5, UCKL1, UCP2, UEVLD, UFD1, UFL1, UFSP1, UGCG, UGDH, UGGT1, UGP2, UHRF2, UIMC1, ULK1, ULK3, UMPS, UNC13D, UNC45A, UNC50, UNG, UPF3A, UQCC3, UQCRC2, UQCRH,
UQCRQ, URB1, URB1-DT, URB2, URM1, UROD, USF2, USP1, USP2, USP20, USP3, USP30, USP34, USP37, USP38, USP39, USP4, USP42, USP53, USP8, USPL1, UTP14A, UTP15, UTP18, UTP20,
UTP23, UTP25, UTP3, UTP4, VAMP5, VAMP8, VASP, VCF1, VCPIP1, VCPKMT, VDAC1, VEZT, VGF, VHL, VIRMA, VKORC1, VMA22, VMP1, VPS11, VPS13B, VPS18, VPS26B, VPS26C, VPS28, VPS29,
VPS33A, VPS35, VPS37A, VPS37C, VPS39, VPS45, VPS50, VPS53, VPS9D1, VTI1A, VTI1B, VWA3B, WAC, WARS1, WASHC4, WASHC5, WBP4, WDHD1, WDPCP, WDR12, WDR20, WDR25, WDR27, WDR3, WDR31,
WDR35, WDR36, WDR4, WDR43, WDR5, WDR53, WDR55, WDR5B, WDR6, WDR62, WDR74, WDR75, WDR76, WDR81, WDR83OS, WDR87, WDR90, WDR93, WDSUB1, WEE1, WFDC3, WHAMM, WIPI1, WRAP53, WTAP,
WWOX, WWP1, XBP1, XIAP, XKR7, XKR9, XPC, XPO1, XPO5, XPO6, XPOT, XPR1, XRCC2, XRCC4, XRN1, XRN2, XRRA1, XTBD1, YARS1, YBEY, YBX1, YDJC, YEATS4, YIF1A, YIPF4,
YKT6, YLPM1, YME1L1, YTHDF1, YTHDF2, YWHAE, YWHAG, YWHAZ, YY1AP1, ZBED11, ZBTB1, ZBTB10, ZBTB11, ZBTB2, ZBTB25, ZBTB26, ZBTB35, ZBTB37, ZBTB4, ZBTB40, ZBTB45, ZBTB49, ZBTB5, ZBTB6, ZBTB7B,
ZC2HC1A, ZC3H10, ZC3H13, ZC3H14, ZC3H15, ZC3H18, ZC3H3, ZC3H4, ZC3H6, ZC3H8, ZC3HAV1, ZC3HC1, ZCCHC17, ZCCHC3, ZCCHC4, ZCRB1, ZCWPW1, ZDHHC16, ZDHHC17, ZDHHC6, ZDHHC7, ZEB1, ZEB1-AS1, ZER1, ZFAND1,
ZFAND2A, ZFAND2B, ZFAND3, ZFAS1, ZFAT, ZFC3H1, ZFP1, ZFP3, ZFP36, ZFP36L1, ZFP36L2, ZFP62, ZFP64, ZFP90, ZFPL1, ZFTRAF1, ZFYVE1, ZFYVE16, ZFYVE26, ZFYVE27, ZFYVE28, ZGPAT, ZGRF1, ZHX1, ZHX1-C8orf76,
ZHX2, ZKSCAN2, ZKSCAN5, ZMPSTE24, ZMYND11, ZMYND12, ZNF133, ZNF142, ZNF148, ZNF180, ZNF181, ZNF2, ZNF202, ZNF219, ZNF224, ZNF225, ZNF227, ZNF23, ZNF250, ZNF251, ZNF263, ZNF273, ZNF274, ZNF276, ZNF277,
ZNF280C, ZNF281, ZNF282, ZNF292, ZNF3, ZNF324B, ZNF326, ZNF331, ZNF335, ZNF337, ZNF34, ZNF354B, ZNF367, ZNF394, ZNF397, ZNF398, ZNF408, ZNF410, ZNF425, ZNF430, ZNF444, ZNF446, ZNF451, ZNF48, ZNF485,
ZNF497, ZNF518A, ZNF526, ZNF530, ZNF544, ZNF564, ZNF572, ZNF581, ZNF584, ZNF606, ZNF622, ZNF623, ZNF646, ZNF668, ZNF669, ZNF675, ZNF687, ZNF688, ZNF689, ZNF695, ZNF696, ZNF700, ZNF703, ZNF706, ZNF707,
ZNF724, ZNF726, ZNF750, ZNF76, ZNF764, ZNF768, ZNF778, ZNF785, ZNF786, ZNF787, ZNF789, ZNF805, ZNF823, ZNF841, ZNF85, ZNF92, ZNFX1, ZNHIT1, ZNHIT2, ZNRD2, ZNRF1, ZRANB3, ZSCAN2, ZSCAN21, ZSCAN22,
ZSCAN25, ZSCAN31, ZSCAN9, ZSWIM3, ZSWIM6, ZSWIM7, ZSWIM8, ZUP1, ZWILCH, ZWINT, ZZEF1

Gene list: SIN3A_MCF-7_hg19_2
